PMC2228275__F3
Homo sapiens, Harmonizome dataset PFOCR Pathway Figure Associations 2023

A signaling network links genes regulated by GCs in CEM cells (Pathway Figure Optical Character Recognition, )

Study: PMC2228275
Link: https://pfocr.wikipathways.org/figures/PMC2228275__F3.html
Set type: pathway

Genes (9):
CALR, HDAC1, ID1, MTHFD1, NME1, PIAS2, SRM, TAGLN2, YAF2
